Organism: Homo sapiens
Source: Enrichr library Orphanet Augmented 2021
Set type: genes associated with a disease
Resource: http://www.orphadata.org/

Genes (101):
ACP1, AIMP1, ANAPC13, API5, ASNSD1, ATP5F1B, ATP5PO, ATP6V1G1, BCAS2, BTF3, CCT8, CDC123, CDC26, CIAO2A, CNBP, COPS3, COPS4, CUTC, DARS1, DPM1, EEF1B2, EIF2A, EIF3D, EIF3E, EIF3H,
EIF3I, EIF3M, EIF4H, ERH, GDI2, GHITM, GTF3A, HAX1, HMGN4, HNRNPF, HNRNPH2, HNRNPK, KARS1, MMADHC, MRPL16, MRPL18, MRPL32, MRPL39, MRPL50, MRPL9, MRPS35, NAA50, NACA, NDUFA12, NDUFAB1,
NOAZFP, PAIP2, PARL, PCNP, PMPCB, PNRC2, POLE3, POLR2K, PPP6C, PRDX3, PSMA1, PSMA2, PSMA4, PSMA5, PSMA7, PSMB1, PSMB7, PSMC2, PSMD10, PSMD13, PSMD4, PSMG2, PTGES3, RPA2, RPF1,
RPL19, RPL24, RPL36AL, RPL7, RPS13, RPS25, RPS3A, RSL24D1, SAP18, SDHB, SDHD, SELENOF, SF3B6, SLC25A5, SNRNP40, SNW1, SRP9, SRSF7, TAF7, TCEA1, TOMM6, TRIAP1, TRMT10C, TSN, VBP1,
VDAC3

Set: Proximal myotonic myopathy ORPHA:606
